# bacterial pneumonia

Organism: Rattus norvegicus
Source: Rat Genome Database disease ontology annotations
Evidence codes: IDA direct assay; IEP expression pattern; ISO sequence orthology

A pneumonia involving inflammation of the lungs caused by bacteria.

Genes annotated directly (83):
- Abcc1 (ATP binding cassette subfamily C member 1): ISO PMID:11238654
- Ace2 (angiotensin converting enzyme 2): ISO PMID:31645418
- Ager (advanced glycosylation end product-specific receptor): severity, ISO PMID:21629785
- C3 (complement C3): ISO PMID:16014897
- C3ar1 (complement C3a receptor 1): ISO PMID:16461429
- C5 (complement C5): ISO PMID:17975174
- Cat (catalase): IDA PMID:19842849
- Ccl19 (C-C motif chemokine ligand 19): ISO PMID:20176793
- Ccl2 (C-C motif chemokine ligand 2): ISO PMID:20042590
- Ccl4 (C-C motif chemokine ligand 4): ISO PMID:20483921
- Ccr2 (C-C motif chemokine receptor 2): ISO PMID:20042590
- Ccr7 (C-C motif chemokine receptor 7): ISO PMID:20176793
- Cd14 (CD14 molecule): ISO PMID:16210672
- Cd40 (CD40 molecule): ISO PMID:20102413
- Cd80 (Cd80 molecule): ISO PMID:20949109
- Chuk (component of inhibitor of nuclear factor kappa B kinase complex): ISO PMID:18643924
- Csf3 (colony stimulating factor 3): disease progression, ISO PMID:21373266 | treatment, ISO PMID:12352049
- Csf3r (colony stimulating factor 3 receptor): disease progression, ISO PMID:17185469
- Cxcl1 (C-X-C motif chemokine ligand 1): IEP PMID:11052817; ISO PMID:21723409
- Cxcl10 (C-X-C motif chemokine ligand 10): ISO PMID:15618188 | severity, ISO PMID:16299319
- Cxcl11 (C-X-C motif chemokine ligand 11): ISO PMID:15618188
- Cxcl2 (C-X-C motif chemokine ligand 2): IEP PMID:11052817; ISO PMID:21723409 | severity, ISO PMID:19239431
- Cxcl3 (C-X-C motif chemokine ligand 3): IEP PMID:11052817
- Cxcl6 (C-X-C motif chemokine ligand 6): ISO PMID:19846873
- Cxcl9 (C-X-C motif chemokine ligand 9): ISO PMID:15618188
- Cxcr3 (C-X-C motif chemokine receptor 3): ISO PMID:15618188
- Cyp2j4 (cytochrome P450, family 2, subfamily j, polypeptide 4): IEP PMID:14766666
- Defb4 (defensin beta 4): ISO PMID:10213993
- Defb5 (defensin beta 5): ISO PMID:10213993
- F2 (coagulation factor II, thrombin): IEP PMID:21897338
- Fcgr2a (Fc gamma receptor 2A): ISO PMID:17975174
- Foxp3 (forkhead box P3): severity, ISO PMID:25398094
- Gp1ba (glycoprotein Ib platelet subunit alpha): exacerbates, ISO PMID:27845343
- Grk2 (G protein-coupled receptor kinase 2): ISO PMID:24465168
- Icam1 (intercellular adhesion molecule 1): ISO PMID:19846873
- Ifnar1 (interferon alpha and beta receptor subunit 1): ISO PMID:19487810 | severity, ISO PMID:19487810
- Ifng (interferon gamma): severity, ISO PMID:25398094
- Il10 (interleukin 10): severity, ISO PMID:25398094
- Il15 (interleukin 15): ISO PMID:17911627
- Il17a (interleukin 17A): ISO PMID:18802100 | severity, ISO PMID:25398094
- Il17f (interleukin 17F): treatment, IEP PMID:31614857
- Il18 (interleukin 18): ISO PMID:17664259
- Il1b (interleukin 1 beta): ISO PMID:18596024 | severity, ISO PMID:25398094 | treatment, ISO PMID:7546648
- Il1rl1 (interleukin 1 receptor-like 1): ISO PMID:20959556 | treatment, IEP PMID:29508184
- Il1rn (interleukin 1 receptor antagonist): ISO PMID:18322242; ISO PMID:18596024
- Il22 (interleukin 22): ISO PMID:21178015
- Il6 (interleukin 6): severity, ISO PMID:25398094
- Irak3 (interleukin-1 receptor-associated kinase 3): ISO PMID:20439918; ISO PMID:28120642
- Irf1 (interferon regulatory factor 1): ISO PMID:11854220
- Irf3 (interferon regulatory factor 3): ISO PMID:20720199
- Itgb3 (integrin subunit beta 3): IEP PMID:15114484
- Lbp (lipopolysaccharide binding protein): severity, ISO PMID:24120359
- Lep (leptin): ISO PMID:11937559
- Mapk8 (mitogen-activated protein kinase 8): severity, ISO PMID:22514650
- Mbl2 (mannose binding lectin 2): ISO PMID:18641104
- Mc1r (melanocortin 1 receptor): ISO PMID:18304533
- Mmp9 (matrix metallopeptidase 9): ISO PMID:17202364; ISO PMID:19535150
- Mpo (myeloperoxidase): ISO PMID:11269653
- Nod1 (nucleotide-binding oligomerization domain containing 1): ISO PMID:19360122
- Nod2 (nucleotide-binding oligomerization domain containing 2): ISO PMID:19360122
- Pdpn (podoplanin): IEP PMID:7864138
- Pecam1 (platelet and endothelial cell adhesion molecule 1): IEP PMID:12524254
- Pgf (placental growth factor): ISO PMID:16702604
- Pten (phosphatase and tensin homolog): ameliorates, ISO PMID:21527775
- Ripk3 (receptor-interacting serine-threonine kinase 3): ameliorates, ISO PMID:28387756
- Rorc (RAR-related orphan receptor C): severity, ISO PMID:25398094
- Serpine1 (serpin family E member 1): severity, ISO PMID:17032919
- Sftpa1 (surfactant protein A1): IEP PMID:12169586
- Sftpb (surfactant protein B): IEP PMID:12169586; ISO PMID:15271694
- Sftpc (surfactant protein C): IEP PMID:12169586; ISO PMID:18566429
- Sftpd (surfactant protein D): IEP PMID:12169586; ISO PMID:15271694
- Stat3 (signal transducer and activator of transcription 3): ISO PMID:18192501
- Tgfb1 (transforming growth factor, beta 1): severity, ISO PMID:25398094
- Tlr2 (toll-like receptor 2): IDA PMID:19844782; ISO PMID:18768871
- Tlr4 (toll-like receptor 4): ISO PMID:16210672; ISO PMID:20650991
- Tlr5 (toll-like receptor 5): ISO PMID:19801452
- Tlr6 (toll-like receptor 6): IDA PMID:19844782
- Tlr9 (toll-like receptor 9): ISO PMID:20360853
- Tnf (tumor necrosis factor): disease progression, ISO PMID:10650487 | severity, ISO PMID:12958055 | treatment, ISO PMID:7546648; ISO PMID:9310939
- Tnfrsf1a (TNF receptor superfamily member 1A): ISO PMID:19842848
- Tnfrsf1b (TNF receptor superfamily member 1B): ISO PMID:19842848
- Trem1 (triggering receptor expressed on myeloid cells 1): ameliorates, IDA PMID:16960786 | severity, ISO PMID:22996209; ISO PMID:24465168
- Zc3h12a (zinc finger CCCH type containing 12A): ISO PMID:29695841

Further genes annotated to more specific terms (81):
Sting1, Lepr, Cxcl15, Hdc, Ifngr1, Pdcd1, Fcer2, Ms4a1, Pmp22, Edn1, Col6a2, Itgb2, Inhba, Galc, Ido2, Upf3b, Dnase1l3, Fn1, Lcn2, Clec5a, Cftr, Prps1, Lamp1, Ncr1, Mapk1,
Chit1, Masp2, Il15ra, Cd86, Tcf7, Fgd1, Clec4m, Marco, Ido1, Cd274, Cxcr2, Spib, Eif2s3, Nos2, Btk, Crp, Atp1b2, Ccr5, Ptpn11, Ccl5, Akt1, Il23a, Crhr1, Il33, Tnfrsf13c,
Aicda, Lztr1, Hmox1, Htra3, Il22ra2, Cx3cl1, Chi3l1, Pld4, Pik3cd, Hp, Il1a, Pik3cg, Prkn, Ifngr2, Ace, Alox5, Col3a1, Ada, Crhr2, Plac8, Il17c, Sirt1, Atm, Mapk3, Il13,
Klrb1, Col6a1, Flt1, Slc35a2, Chat, Tcl1a

Identifier: DOID:874
Synonyms: bacterial pneumonias; gram-negative pneumonia; pneumonia due to other gram-negative bacteria
Parent terms: is a pneumonia; is a Bacterial Lung Diseases
Child terms with annotated genes: Chlamydia pneumonia (6); Streptococcus pneumonia (16); aspiration pneumonia (15); Legionnaires' disease (15); Klebsiella pneumonia (9); Mycoplasma pneumoniae pneumonia (32); Staphylococcal Pneumonia (15); Pneumococcal Pneumonia (35)
